Organism: Homo sapiens
Source: DisGeNET, curated associations
Class: Disease or Syndrome

Associated genes (4):
- SRP72 (signal recognition particle 72): score 0.70; CTD, GENOMICS_ENGLAND, ORPHANET, UNIPROT; 2 papers
- CSF2 (colony stimulating factor 2): score 0.30; CTD; 1 papers
- DNAJC21 (DnaJ heat shock protein family (Hsp40) member C21): score 0.30; CTD; 0 papers
- ERCC6L2 (ERCC excision repair 6 like 2): score 0.30; CTD; 0 papers

Disease: Bone marrow failure syndrome 1
UMLS: C3808553
